# CBFB (core-binding factor subunit beta)

Organism: Homo sapiens
Source: TransmiR v3, literature

Regulated microRNAs, direction not stated (1):
- hsa-mir-221: feedback loop; PMID 25612891
